hydrolase activity
Rattus norvegicus, Gene Ontology annotations

Catalysis of the hydrolysis of various bonds, e.g. C-O, C-N, C-C, phosphoric anhydride bonds, etc.

Identifier: GO:0016787
Parent terms: is a catalytic activity
Child terms with annotated genes: peptidase activity (644); hydrolase activity, acting on ester bonds (707); hydrolase activity, acting on glycosyl bonds (124); hydrolase activity, acting on ether bonds (12); hydrolase activity, acting on carbon-nitrogen (but not peptide) bonds (127); hydrolase activity, acting on acid anhydrides (774); hydrolase activity, acting on carbon-carbon bonds (4); hydrolase activity, acting on halide bonds (1); hydrolase activity, acting on phosphorus-nitrogen bonds (1); hydrolase activity, acting on sulfur-nitrogen bonds (1); serine hydrolase activity (230); protein-phosphatidylethanolamide deconjugating activity (4); hydrolase activity, acting on carbon-sulfur bonds (2); cytosine C-5 DNA demethylase activity (2); palmitoyl hydrolase activity (15)
Aspect: molecular function
Further genes annotated only to more specific terms: 1965
Evidence codes: IBA biological aspect of ancestor; IDA direct assay; IEA electronic annotation; ISO sequence orthology; ISS sequence or structural similarity; TAS traceable author statement

Genes annotated directly (8):
- Abhd14b (abhydrolase domain containing 14b): enables, IBA; IEA; ISO
- Acp5 (acid phosphatase 5, tartrate resistant): enables, IDA PMID:11890682; IEA
- Cmbl (carboxymethylenebutenolidase homolog): enables, IEA; ISS; ISO
- Fignl1 (fidgetin-like 1): enables, ISS
- Hint1 (histidine triad nucleotide binding protein 1): enables, ISS; IBA; ISO
- Mgll (monoglyceride lipase): enables, IDA PMID:12136125; TAS PMID:12136125
- Nudt2 (nudix hydrolase 2): enables, TAS PMID:8810257; IEA
- Por (cytochrome p450 oxidoreductase): enables, IDA PMID:16226717

Genes annotated directly: enables, IEA (379):
Ercc3, Notum, Hells, Prss32, Nudt5, Rig1, Ddx28, Elane, Nudt18, Ddx3x, Ptp4a3, Entpd5, Dcp2, Nudt15, Klk9, Neil1, Dctd, Gzmfl1, Klk15, Prss48, Lyzl6, LOC100912568, Dhx58, Tmprss9l1, Btaf1,
Ddx51, Adprm, Try5, Neil2, Otub2, Josd2, Tmprss12, Ptprd, LOC134482226, Ptprk, Ddx41l1, Ddx27, Ppp3ca, Entpd3, Pnpla1, Rad54b, Dhx16, Vch, Dpys, Dusp8, Ptprt, Fbh1, Dusp14, Tmprss11a, Ddx54,
Apobec1, Idi2l2, Ddx60, Prss21, Klk10, Endog, Aadacl2l, Ggh, Tmprss11f, Plch2, Polq, Ddx19b, Pla2g4d, LOC102551575, Lipe, Pnpla6, Dusp16, Prss33, Mppe1, Gzmbl3, Dusp9, Mre11, Zranb3, Tmprss2, Gzmn,
Plcl2, Cdadc1, Pnpla3, Apobec3, Klk11, Dhx29, Prss44, C2, Aadacl2, Ddx31, Cdc14b, LOC120097764, Cpped1, Nudt4, Enpp1, Mpped2, Pnpla2, Prss34, Tpsg1, Klk1c4, Ddx11, Hfm1, Klk4, Prss41, Eif4a1,
Ercc2, Tmprss13, Entpd6, Plcxd2, Lypla2, Tasp1, Dpysl4, Entpd8, Pla2g4f, Ddx23, Dpysl5, Gda, Dhx8, LOC134478918, Ppp1ca, Ep400, Ptp4a2l1, Chd2, LOC134482866, Chd1l, Lyc2, Prss42, Ppp2cal1, Mcpt3, Ercc6l2,
Oplah, Cdc14a, Ptprg, Pm20d2, Ssh1, Ddx5, Try10, LOC134482223, Ndst2, Ddx3, Ndst3, Dusp10, Entpd7, Ifih1, Capn7, LOC102554637, Plcd3, Tmprss15, LOC134484128, Ppp2ca, Otub1, Chd1, Prss3, Skic2, Lyzl1,
Exog, Ercc6l, Ddx20, Smpdl3b, Acyp1, Tmprss3, Ptpn14, Ddx19a, Enpp2, LOC102553861, Prss53, Pla2g4b, Cad, Aga, Dhx37, Dcps, Mpped1, Rbbp9, Chd3, Nanp, Twnk, Chd4, Dusp2, Dusp28, Ptprh,
Mcpt1l3, Gzmf, Ppp1cb, Entpd4, Nynrin, Ercc6, Lypla1, Rngtt, Ppp6c, Gnaq, Ddx55, LOC134482779, Fancm, Upf1, Helq, Nceh1, LOC134481969, Klk12, Ndst4, Dpysl3, Srcap, Chd7, Dhx57, Rida, Ddx47,
Tpte2, Ddx43, Prtn3, Pla2g4e, Prss59, LOC102550988, Tmprss5, Nudt14, Ppp3cc, Ptpn4, Cndp1, Ddx6, Dusp14l1, Recql4, Nudt6, Dhx15, Ptprj, Mtrex, LOC134482631, Ythdc2, Entpd1, Lyplal1, Tmprss4, Ppp4c, Smarca2,
Amdhd1, Dusp13b, Dusp13a, Prss56, Tmprss6, Tmprss11c, Dnajc6, Dhx9, Cndp2, Vnn3, Vnn1, Gnpda1, Ino80, Dusp22, F11, Nudt12, Dhx34, Ppp3cb, Asrgl1, Gzmbl1, C1r, Crmp1, Nudt1, LOC134481973, Ppp1cc,
LOC134482635, Ddx42, Plcxd3, Tns3, Nudt16, Ptprm, Ptprb, Ddx56, Idi2-ps1, Endod1, Dpysl2, Nudt7, Smpd1, Acmsd, Wrn, Ssh2, Dusp23, Smarca1, Hgfac, Aadacl2fm3, Rad54l, Tmprss11e, Ppef1, Hltf, Dhx35,
Aadac, Dicer1, Tns1, Ovch2, Dffb, Cda, Entpd2, Cfb, Dusp3, Ddx3y, Klk5, Prss55, Klk1, Tmem62, Gzmc, Pm20d1, Chd9, Acp7, Prss52, Dusp11, Ptpn13, Smpdl3a, Klk14, Klk1c3, Brip1,
Prss22, Pla2g4c, LOC134484812, Ptpn18, Ptpn3, Ddhd2, Dbr1, Nudt8, Ptpro, Tmppe, LOC134482224, Ctrl, LOC134482634, Ddx10, St14, Ddx17, Idi2, Klk7, LOC134478873, Klk6, Amdhd2, Ptpdc1, Gzma, Cela3b, Tns2,
Otub1l1, Plch1, Prss29, Ndst1, Dusp1, Npdc1, Ptpn12, Aicda, Ppef2, Prss38, Prss40, Smarca5, Prss50, Pnpla4, Urah, Blm, Nt5e, Dusp21, Ddx18, LOC134482225, Ptpn22, Ddx41, Dqx1, Mcpt8l2, Desi1,
Ddx49, Vcp, AC105531.1, Ppp5c, Ttf2, Dhx38, Idi2l3, Ddx50, LOC135146687, Prss2l1, Nudt3, Ptpru, Prss51, Abhd4, Klk1c6, Ddx24, Nudt11, Nudt13, Nudt17, Mcpt9, Acy1, Enpp3, Rad54l2, ENSRNOG00000068893, Capn12,
Dhx33, Capn15, Pnpla5, Ppp2cb

Genes annotated directly: enables, IBA (8):
- Adtrp (androgen-dependent TFPI-regulating protein)
- Afmid (arylformamidase)
- Ephx3 (epoxide hydrolase 3)
- Ephx4 (epoxide hydrolase 4)
- Hint1l2 (histidine triad nucleotide binding protein 1 like 2)
- Hint2 (histidine triad nucleotide binding protein 2)
- Serhl2 (serine hydrolase-like 2)
- Tmem86a (transmembrane protein 86A)

Genes annotated directly: enables, ISO (7):
- Ache (acetylcholinesterase)
- Ctsd (cathepsin D)
- Gla (galactosidase, alpha)
- Gusb (glucuronidase, beta)
- Man2a1 (mannosidase, alpha, class 2A, member 1)
- Manba (mannosidase beta)
- Plpp6 (phospholipid phosphatase 6)

Genes annotated directly: enables, IEA; ISO (5):
- Dagla (diacylglycerol lipase, alpha)
- Gba1 (glucosylceramidase beta 1)
- Glb1 (galactosidase, beta 1)
- Hexb (hexosaminidase subunit beta)
- Klk13 (kallikrein related-peptidase 13)

Genes annotated directly: enables, IEA; IBA (8):
Aadacl2fm2, Aadacl2fm2l1, Aadacl3, Aadacl4, Aadacl4fm1, Aadacl4fm2, Aadacl4fm3, Aadacl4fm3l1

Shown not to apply (2):
- Shh (sonic hedgehog signaling molecule)
- Trpm2 (transient receptor potential cation channel, subfamily M, member 2): enables, ISS; ISO
